Organism: Homo sapiens
Source: Enrichr library GWAS Catalog 2025
Set type: genes mapped to variants associated with a trait
Resource: https://www.ebi.ac.uk/gwas

Genes (22):
COMMD10 MGMT CDKN3 CDH4 SLCO5A1 ISM1 NAT8 DAB2IP KIF13B CCL28 CCDC178 MS4A13 CNTN1 ALMS1 PRKCE NRG1 CADPS ZNF213 GTF2E2 ADGRL2 DGKH LRRIQ3

Gene set: METABOLITE LEVELS (X-11787)
